RET M918T mutant (RET M918T)
Therapeutic Target Database, patented-recorded target

Gene: RET
Synonyms: RET51 M918T mutant; Proto-oncogene tyrosine-protein kinase receptor Ret M918T mutant; Proto-oncogene c-Ret M918T mutant; PTC M918T mutant; Cadherin family member 12 M918T mutant; CDHR16 M918T mutant; CDHF12 M918T mutant
Class: Kinase
EC number: EC 2.7.10.1
Function: Phosphorylates PTK2/FAK1. Regulates both cell death/survival balance and positional information. Required for the molecular mechanisms orchestration during intestine organogenesis; involved in the development of enteric nervous system and renal organogenesis during embryonic life, and promotes the formation of Peyer's patch-like structures, a major component of the gut-associated lymphoid tissue. Modulates cell adhesion via its cleavage by caspase in sympathetic neurons and mediates cell migration in an integrin (e. g. ITGB1 and ITGB3)-dependent manner. Involved in the development of the neural crest. Active in the absence of ligand, triggering apoptosis through a mechanism that requires receptor intracellular caspase cleavage. Acts as a dependence receptor; in the presence of the ligand GDNF in somatotrophs (within pituitary), promotes survival and down regulates growth hormone (GH) production, but triggers apoptosis in absence of GDNF. Regulates nociceptor survival and size. Triggers the differentiation of rapidly adapting (RA) mechanoreceptors. Mediator of several diseases such as neuroendocrine cancers; these diseases are characterized by aberrant integrins-regulated cell migration. Mediates, through interaction with GDF15-receptor GFRAL, GDF15-induced cell-signaling in the brainstem which induces inhibition of food-intake. Activates MAPK- and AKT-signaling pathways. Isoform 1 in complex with GFRAL induces higher activation of MAPK-signaling pathway than isoform 2 in complex with GFRAL. Receptor tyrosine-protein kinase involved in numerous cellular mechanisms including cell proliferation, neuronal navigation, cell migration, and cell differentiation upon binding with glial cell derived neurotrophic factor family ligands.

Drugs by highest clinical status
Patented: Benzo(b)carbazol-11-one compound 2 (inhibitor)
